# C-type lectin, conserved site

Organism: Homo sapiens
Source: Harmonizome dataset InterPro Predicted Protein Domain Annotations
Set type: protein domain
Association: protein-protein domain associations by sequence similarity to domain signatures
Measurement: association by computational motif search

Genes (42):
- ASGR1 (asialoglycoprotein receptor 1)
- ASGR2 (asialoglycoprotein receptor 2)
- BCAN (brevican)
- CD207 (CD207 molecule)
- CD209 (CD209 molecule)
- CLEC10A (C-type lectin domain containing 10A)
- CLEC11A (C-type lectin domain containing 11A)
- CLEC17A (C-type lectin domain containing 17A)
- CLEC18A (C-type lectin domain family 18 member A)
- CLEC18B (C-type lectin domain family 18 member B)
- CLEC18C (C-type lectin domain family 18 member C)
- CLEC3A (C-type lectin domain family 3 member A)
- CLEC3B (C-type lectin domain family 3 member B)
- CLEC4A (C-type lectin domain family 4 member A)
- CLEC4C (C-type lectin domain family 4 member C)
- CLEC4G (C-type lectin domain family 4 member G)
- CLEC4M (C-type lectin domain family 4 member M)
- CLEC9A (C-type lectin domain containing 9A)
- COLEC10 (collectin subfamily member 10)
- COLEC11 (collectin subfamily member 11)
- COLEC12 (collectin subfamily member 12)
- FCER2 (Fc epsilon receptor II)
- LY75-CD302 (LY75-CD302 readthrough)
- MBL2 (mannose binding lectin 2)
- MRC1 (mannose receptor C-type 1)
- MRC2 (mannose receptor C-type 2)
- NCAN (neurocan)
- PLA2R1 (phospholipase A2 receptor 1)
- PRG2 (proteoglycan 2, pro eosinophil major basic protein)
- PRG3 (proteoglycan 3, pro eosinophil major basic protein 2)
- REG1A (regenerating family member 1 alpha)
- REG1B (regenerating family member 1 beta)
- REG3A (regenerating family member 3 alpha)
- REG3G (regenerating family member 3 gamma)
- REG4 (regenerating family member 4)
- SELE (selectin E)
- SELL (selectin L)
- SELP (selectin P)
- SFTPA1 (surfactant protein A1)
- SFTPA2 (surfactant protein A2)
- SFTPD (surfactant protein D)
- VCAN (versican)

Link: https://www.ebi.ac.uk/interpro/entry/IPR018378
